# monoatomic cation:bicarbonate symporter activity

Organism: Rattus norvegicus
Source: Gene Ontology annotations
Aspect: molecular function
Evidence codes: IBA biological aspect of ancestor; IDA direct assay; IEA electronic annotation; ISO sequence orthology; ISS sequence or structural similarity

Enables the transfer of a solute or solutes from one side of a membrane to the other according to the reaction: monoatomic cation(out) + HCO3-(out) = monoatomic cation(in) + HCO3-(in).

Genes annotated directly (2):
- Slc39a14 (solute carrier family 39 member 14): enables, IBA; IEA; ISO
- Slc39a8 (solute carrier family 39 member 8): enables, IDA (has input cobalt(2+); has input iron(2+); has input manganese(2+); has input cadmium(2+)) PMID:22898811; ISS (has input zinc(2+); has input selenite(2-)); ISS (has input manganese(2+)); ISS (has input cadmium(2+)); 3 more

Genes annotated directly: enables, IBA (4):
- Slc39a10 (solute carrier family 39 member 10)
- Slc39a4 (solute carrier family 39 member 4)
- Slc39a5 (solute carrier family 39 member 5)
- Slc39a6 (solute carrier family 39 member 6)

Further genes annotated to more specific terms (6):
- Slc4a8 (solute carrier family 4 member 8)
- Slc4a9 (solute carrier family 4 member 9)
- Slc4a5 (solute carrier family 4 member 5)
- Slc4a4 (solute carrier family 4 member 4)
- Slc4a7 (solute carrier family 4 member 7)
- Slc4a10 (solute carrier family 4 member 10)

Identifier: GO:0140410
Synonyms: monoatomic cation:hydrogencarbonate symporter activity
Parent terms: is a bicarbonate transmembrane transporter activity; is a solute:monoatomic cation symporter activity
Child terms with annotated genes: sodium:bicarbonate symporter activity (6); zinc:bicarbonate symporter activity (1)
